Organism: Macaca mulatta
Source: Gene Ontology annotations
Aspect: biological process
Evidence codes: IEA electronic annotation

Genes annotated directly (2):
- NEUROD1 (neuronal differentiation 1): involved in, IEA
- WFS1 (wolframin ER transmembrane glycoprotein): involved in, IEA

GO term: negative regulation of type B pancreatic cell apoptotic process
Any process that stops, prevents or reduces the frequency, rate or extent of type B pancreatic cell apoptotic process.
Identifier: GO:2000675
Synonyms: negative regulation of pancreatic B cell apoptosis; negative regulation of pancreatic beta cell apoptosis
Parent terms: is a negative regulation of epithelial cell apoptotic process; is a regulation of type B pancreatic cell apoptotic process
Regulates: negatively regulates type B pancreatic cell apoptotic process
